# ZEB1 human tf ARCHS4 coexpression

Organism: Homo sapiens
Source: Enrichr library ARCHS4 TFs Coexp
Set type: genes whose expression correlates most with the named gene across public RNA-seq samples
Resource: http://amp.pharm.mssm.edu/archs4

Genes (299):
OTX1, ASIC3, RP11-159H22.1, PLXDC1, LRRC66, LRRC37A5P, CATSPER3, RP11-603J24.7, WDFY3, RPL6P25, SLC25A30, IGHVII-44-3, ZNF430, AOPEP, RP11-117N2.2, CDK5R1, MOSPD2, ILDR2, KIAA0408, ZNF578, RP11-574K11.27, PDILT, GAREM2, NOVA1, FBXL22,
HSBP1, KNOP1P4, APBB2, ADGRB3, ATP9B, PANO1, TOGARAM1, CEP89, IRAK1BP1, RP1-144F13.4, TCF12, MPDZ, MARCKS, AC092933.4, EPHA3, CHD7, RP11-573M3.3, LPAR5, NAV1, SNX29P2, RPL21P39, FZD3, UNCX, DENND2A, FRMD4A,
UBL5P2, ARHGAP21, RP11-227H15.7, SEPTIN7, POU3F2, TNFRSF25, HOXD9, SLC1A3, EPHB1, ZBTB20, PIGBOS1, RP11-7F18.1, SGCB, GLYATL2, RP11-57K17.1, SYT11, SRGAP2B, RP5-1049N15.2, AC105052.1, COL26A1, PCDH19, DGCR5, PCDHGA11, CORO2B, SNRPGP10,
NBR2, KCNH7, SLC9C2, DCLK2, PCDHGC3, CSMD3, FOXG1, PLPP3, EPHB3, ZNF337, TTC23, NTRK3, NDN, HUNK, MAP2K6, PCGF2, DISP3, HMGB1P39, SYNE2, PON2, SLCO5A1, FAM13C, HOXB5, TMEM252, RPS10P3,
FAM78B, IFT81, NCAN, BAZ2B, CALD1, DENND5B, ZNF652, AC010980.2, AP004290.1, C3orf70, RBFOX2, CTC-539A10.7, JAM2, NDUFB5, TMPRSS12, CNRIP1, VPS37D, GCSHP3, DIXDC1, RP11-161H23.8, QKI, LUC7L3, KDM5B, NRG1, EFS,
NPFF, TCEAL7, CEP19, GSX2, TMLHE, MRPL40, DNAJC18, TSHZ1, SLC35F1, SPDYA, ITGB1BP2, TERF1P4, SOX6, ZNF714, RPL29P33, RGMA, RASA3, SETD4, CIBAR1P2, RP11-173A8.2, FABP5P11, ZNF71, EEF1DP7, PDIK1L, NSMCE3,
RO60, APBA2, RAB11FIP3, RPL3P10, CCND2, ABAT, SCD5, ZSCAN30, CCDC14, PAICSP4, KLHDC8A, MED19, ZNF532, TIMM44, AMZ1, ACVR2B, TRIB2, BCHE, CLASP1, DND1, LAMTOR5, INIP, AC025335.1, ADAM22, PDGFRA,
SKOR1, ESYT3, PYGO1, GHRL, MAN1A2, ADCYAP1, EXD3, LAMA4, TCAF1, PALLD, RP4-756H11.5, RPS23P5, SOX21, ZNF106, VSTM2B, HOXC9, RP11-398J16.1, POU3F3, RPS15AP12, RP11-551L14.4, CDKN1C, VDAC1P4, TACR1, DENND6B, SOX11,
TENM4, ITGA6, NPAS3, LUZP2, CEP41, POT1, NME7, HOXC6, CDH6, PXYLP1, RP11-326E7.1, SNRPGP14, MAP2, RP11-366I13.3, DPYSL2, ARK2C, CCDC186, PCDHB14, LIAS, KALRN, ANGPTL1, HIGD1B, LRRC75B, RP11-229A12.2, LDOC1,
SCUBE1, HCAR1, NHSL1, RP11-179H18.5, RHBDD3, PTPRZ1, KCTD19, UNC5D, CACNA2D1, SRGAP1, ZNF623, BCL2L14, MAP2K4P1, CDH11, WWTR1, RP11-12A20.4, PCDH18, RPL13AP7, CTNND2, ABCC9, ZNF518B, RP11-745A24.2, RP3-348I23.3, ATOSB, CEP295NL,
RP11-165H4.2, BTBD17, ZNF704, DPYSL4, MN1, TUBA1A, SORBS2, TNRC6A, CFAP97D1, REV3L, SEMA5A, EMX1, GOLGA2P2Y, SNAI1, RERGL, CHD6, PTN, PCDHB10, SEPTIN11, GPSM1, SPARC, SNCAIP, APPL2, SETBP1, RP11-241J12.3,
RP11-234N17.1, UHRF2P1, KCNE4, RP11-182J1.14, JAM3, AFF2, RFTN2, RP3-375P9.2, EXOC6B, RP11-295P9.13, ZNF521, MSRB2, OXT, RP11-380G5.3, POLK, ITGB8, RPL30P11, DACH1, ST6GAL2, FAM168A, NR1I3, LHFPL6, KIF1B, RPS2P44
